Set: PMC9170821-JCMM-26-3183-s001.xlsx-Mic DAPI ERG VaD Vs NC-Gene ERG
Species: Homo sapiens
Database: Enrichr library Rummagene transcription factors
Study: PMC9170821
Set type: gene sets mined from supplementary tables of open-access papers
Resource: https://rummagene.com/

Genes (603):
ABCC4 ABHD12 ABHD3 ACER3 ACSL1 ADAM10 ADAMTS17 ADAMTS19 ADGRB3 ADGRG5 ADGRG6 AFF4 AHCTF1 AHSA1 AKT3 ALCAM ALOX15B ALPK1 ALPK3 ANAPC16 ANK2 ANKMY1 ANKUB1 AOPEP AP2A2
APBB1IP APP ARAP1 ARHGAP20 ARHGAP22 ARHGAP25 ARHGAP5 ARHGAP6 ARHGEF3 ARMH4 ARRB2 ASAH1 ATG7 ATP13A3 ATP1B3 ATP2C1 ATP5F1B ATP6V0A1 ATP6V1B2 ATP6V1C1 ATP8B1 ATP8B4 ATXN1 AZIN1 AZIN2
B2M B3GNT5 B4GALT1 BACE2 BAG3 BANP BCAS2 BID BNIP3L BRWD3 BTG2 C1QB C3 C5AR1 CA8 CACNA1D CACYBP CADM1 CALCOCO2 CAMK1D CAPZB CARD11 CARMIL1 CASP1 CC2D2B
CCDC50 CCDC7 CCDC93 CCND3 CCNG2 CCNH CCT4 CD69 CD83 CDH13 CEACAM1 CEACAM5 CEACAM6 CEACAM7 CEBPD CECR2 CELF2 CEMIP2 CERK CERS6 CFLAR CGAS CHD9 CHORDC1 CHST11
CIITA CLK1 COPA CPED1 CPM CPVL CREBRF CREG1 CREM CSF3R CSGALNACT1 CTNNA3 CTNNB1 CTSB CTSH CTSZ CTTNBP2 CWF19L2 CX3CR1 CXCR4 CYRIA DDX60 DEK DENND2B DENND3
DGKD DIPK1A DLEU7 DNAJA1 DNAJA4 DNAJB1 DNAJB6 DPH6 DPYD DUSP10 DUSP16 DYSF EDA EDIL3 EIF2AK2 ELL2 ELMO1 ELOVL5 EML4 ENGASE ENO4 ENPP1 EPB41L3 EPS15 EPSTI1
ERC2 ERGIC1 ERICH1 ESRRG F13A1 FAM13A FAM168A FBXL14 FCGBP FCGR2A FER FGL2 FILIP1L FKBP4 FKBP5 FMN1 FNIP2 FOLR2 FOLR3 FOS FOSL2 FOXP2 FRMD5 FRRS1 FSCN1
FTH1 FTL FUT8 FXR1 FYB1 GAB1 GALNT10 GATM GKAP1 GNA13 GNAS GPBP1 GPCPD1 GPHRA GPHRB GPM6B GPNMB GPR183 GPRIN3 GRID2 GYPC H2AC4 H2AC8 H2BC11 H2BC18
HBP1 HECTD2 HERC4 HERC6 HERPUD1 HIBCH HIF1A HIVEP2 HK2 HLA-DQB1 HLA-DQB2 HLA-DRA HLA-DRB1 HLA-DRB3 HLA-DRB4 HLA-DRB5 HMOX1 HNRNPA2B1 HNRNPA3 HNRNPU HP1BP3 HRH1 HS3ST4 HSP90AA1 HSP90AA4P
HSP90AB1 HSP90AB3P HSPA1A HSPA1B HSPA4 HSPA4L HSPA8 HSPA9 HSPB1 HSPD1 HSPH1 ID2 IDH1 IER5 IFI44 IFI44L IKZF2 IL17RA IL1RAPL1 INO80D INPP4B INPP5D INPP5F INSYN2B IPCEF1
IQCJ-SCHIP1 IQGAP2 IRS2 ITGAL ITGAV ITPR1 JAK2 JAZF1 KANSL1L KATNAL2 KCNIP1 KCNK13 KCNMB1 KCNQ3 KCNQ5 KHDRBS1 KIF16B KIF26B KIRREL3 KLHL2 KLHL24 KLHL25 KLHL6 LAMA2 LCP1
LGMN LINGO1 LITAF LMO2 LPAR1 LPCAT1 LPCAT2 LRIG1 LRP4 LRRK2 LYVE1 MAGI2 MAMDC2 MAN1A1 MAP3K8 MB21D2 MBNL2 MBOAT7 MCTP1 MCU MCUB MECP2 MEF2A MERTK METTL21A
MFSD1 MGAT1 MGAT4A MGAT5 MGLL MIB1 MKNK1 MKNK2 MMRN1 MOB4 MORC3 MORF4L2 MRC1 MRPL18 MRPS6 MSN MSR1 MTCH1 MTHFD1L MTSS1 MX1 MX2 MXD1 MYO1E MYO1F
NAA16 NAA50 NAIP NAMPT NAV2 NCAM2 NCF1 NCF1B NCF1C NCKAP5 NEK10 NFAT5 NFKB1 NHSL1 NIBAN1 NKRF NLGN4X NLGN4Y NLRC5 NOP58 NOS1AP NRP1 NUCB1 NUDC NUDT9
NUFIP2 OAS1 OGA OGFRL1 OPRM1 OTULIN OXR1 P4HA1 PAK1 PALD1 PAPOLA PAPOLG PAQR3 PARP14 PARP8 PARP9 PARVG PCDH9 PCED1B PCNX2 PDE3B PDE4B PDE4D PDE4DIP PDE8A
PDK3 PEAK1 PER1 PIAS2 PID1 PIK3CA PIK3CD PIK3IP1 PKDCC PLAC8 PLAT PLCL1 PLP1 PLPP1 PLXND1 PNRC1 POU2F2 PPID PPP1CB PPP2R2B PRDM1 PRDM11 PRKACB PRKCA PRKCH
PRNP PSD3 PSG1 PSG3 PSG4 PSG6 PSG7 PSG8 PSG9 PSME4 PTCHD4 PTGES3 PTPN1 PTPN14 PTPRD PTPRG PTPRN2 R3HDM2 RAB11A RAB1A RAB20 RABEP1 RABGAP1L RALGAPA2 RALGPS2
RANBP3 RANGAP1 RASAL2 RASGEF1C RBM47 REL RGL1 RGS16 RHOQ RIGI RIPK2 RNF144B RNF150 RNF213 RNF220 ROBO1 RPL13 RSAD2 RTN1 RUBCNL RUNX3 S100Z SAMD9L SAMHD1 SARAF
SCARB2 SCLT1 SDCBP SDK1 SEC14L1 SEMA4D SERPINB9 SERPINE1 SERPINH1 SESN3 SETD5 SGK1 SH3RF3 SHISAL2A SHMT1 SHOC1 SIGLEC1 SIGLEC24P SIGLECL1 SKI SKIC8 SLC15A2 SLC22A23 SLC24A2 SLC26A3
SLC2A13 SLC2A14 SLC2A3 SLC2A5 SLC38A2 SLC7A7 SLC8A1 SLC9A9 SMAP2 SMARCA1 SMIM35 SMURF1 SNAP23 SNCA SNX3 SNX9 SOD1 SP100 SP140 SP140L SPATA6 SPATS2L SPIRE1 SPTLC2 SQSTM1
SRGAP1 SRGAP3 SSBP2 ST13 ST13P4 ST13P5 ST18 ST3GAL1 ST6GAL1 ST6GALNAC3 STARD13 STAT1 STIP1 SUGT1 SYNDIG1 SYTL3 TACC1 TANC1 TANK TBC1D8 TBL1X TBL1Y TCEAL9 TCP1 TENM4
TENT4B TENT5A TF TFRC TG TGFA TGFBR1 TGFBR2 THEMIS2 THRB TIAM1 TLE3 TLN2 TMEM131L TMEM144 TMEM156 TMEM243 TMEM65 TNFRSF1B TNS3 TOP1 TPD52 TPT1 TPT1P8 TRA2B
TRAF3 TRERF1 TRIM26 TRIM66 TSC22D3 TSHZ1 TTLL7 TTYH3 TUBA1B TUT7 TXNIP UBASH3B UBB UBC UBE2B UBE2D2 UBE2D3 UBXN2B UGCG USP36 USPL1 UST VAPA VASH1 VRK2
VWA8 WDR26 WDR70 XAF1 XPO1 XYLT1 YTHDC1 ZBTB1 ZBTB16 ZC3H12C ZDHHC21 ZFAND2A ZFAND5 ZFP36L1 ZHX2 ZMIZ1 ZNF106 ZNF117 ZNF490 ZNF595 ZNF706 ZNF708 ZNF716 ZNF718 ZNF726
ZNF728 ZNF732 ZNF90
